Disease: Menopausal syndrome
Species: Homo sapiens
Database: DisGeNET, all sources
UMLS: C0025319
Class: Disease or Syndrome

Score below 0.1, mostly text-mined (8):
AKT1, AKT2, AR, CYP19A1, PTK2B, GNRH1, NPY, WRN
